Relations of Homo sapiens TBR1 in curated interaction databases, through Pathway Commons

TBR1 interacts with APP (IntAct) [PMID 32814053]; ARID1A (IntAct/BioGRID) [PMID 35140242]; ARID1B (IntAct/BioGRID) [PMID 35140242]; ARID4B (IntAct/BioGRID) [PMID 35140242]; ATXN1 (IntAct/BioGRID) [PMID 32814053, 35140242]; ATXN1L (IntAct/BioGRID) [PMID 35140242]; BAP1 (IntAct/BioGRID) [PMID 35140242]; BCL7A (IntAct/BioGRID) [PMID 35140242]; BCL7C (IntAct/BioGRID) [PMID 35140242]; BCL9 (IntAct/BioGRID) [PMID 35140242]; BCL9L (IntAct/BioGRID) [PMID 35140242]; BCOR (IntAct/BioGRID) [PMID 35140242]; BRD2 (BioGRID) [PMID 30554943]; BRD3 (BioGRID) [PMID 30554943]; BRD4 (BioGRID) [PMID 30554943]; BRDT (BioGRID) [PMID 30554943]; CASK (IntAct/BioGRID/HPRD) [PMID 10749215, 11377421, 15066269]; CFTR (IntAct) [PMID 31324722]; CHD7 (IntAct/BioGRID) [PMID 35140242]; CIC (IntAct/BioGRID) [PMID 35140242]; DNTTIP1 (IntAct/BioGRID) [PMID 35140242]; DPF1 (IntAct/BioGRID) [PMID 35140242]; DPF2 (IntAct/BioGRID) [PMID 35140242]; EP300 (IntAct/BioGRID) [PMID 35140242]; ESR1 (IntAct) [PMID 25604459].
TBR1 interacts with EZR (IntAct/BioGRID) [PMID 29568061]; FBRS (IntAct/BioGRID) [PMID 35140242]; FBRSL1 (IntAct/BioGRID) [PMID 35140242]; FBXO32 (BioGRID) [PMID 33462405]; FOXK1 (IntAct/BioGRID) [PMID 35140242]; FOXP1 (IntAct) [PMID 25232744]; FOXP2 (IntAct/BioGRID) [PMID 21653829, 25232744]; FOXP4 (IntAct/BioGRID) [PMID 25232744, 35140242]; GSE1 (IntAct/BioGRID) [PMID 35140242]; HEXIM1 (BioGRID) [PMID 29845934]; HIVEP1 (IntAct/BioGRID) [PMID 35140242]; HMG20A (IntAct/BioGRID) [PMID 35140242]; HMG20B (IntAct/BioGRID) [PMID 35140242]; HNF1B (BioGRID) [PMID 35140242]; HOXA1 (IntAct/BioGRID) [PMID 21653829]; HSCB (IntAct/BioGRID) [PMID 28380382]; HTT (IntAct) [PMID 32814053]; IKBKE (IntAct) [PMID 17353931]; JUN (IntAct) [PMID 25609649]; KDM2B (IntAct/BioGRID) [PMID 35140242]; KDM6A (IntAct/BioGRID) [PMID 35140242]; KIF20A (BioGRID) [PMID 31586073]; KMT2C (IntAct/BioGRID) [PMID 35140242]; KMT2D (IntAct/BioGRID) [PMID 35140242]; LATS1 (BioGRID) [PMID 34079125].
TBR1 interacts with LDB1 (IntAct/BioGRID) [PMID 35140242]; LRRC31 (BioGRID) [PMID 33005030]; MAML1 (IntAct/BioGRID) [PMID 35140242]; METTL3 (IntAct/BioGRID) [PMID 29507755]; MIDEAS (IntAct/BioGRID) [PMID 35140242]; MNX1 (IntAct/BioGRID) [PMID 35140242]; MORC4 (IntAct/BioGRID) [PMID 35140242]; MST1R (IntAct/BioGRID) [PMID 35384245]; MYCBP2 (IntAct/BioGRID) [PMID 21653829]; NCOA2 (IntAct/BioGRID) [PMID 35140242]; NCOA3 (IntAct/BioGRID) [PMID 35140242]; NCOR1 (IntAct/BioGRID) [PMID 35140242]; NCOR2 (IntAct/BioGRID) [PMID 35140242]; NFIA (IntAct/BioGRID) [PMID 35140242]; NFIB (IntAct/BioGRID) [PMID 35140242]; NFIC (BioGRID) [PMID 35140242]; NFIX (BioGRID) [PMID 35140242]; NKX2-4 (IntAct/BioGRID) [PMID 35140242]; NMRAL1 (BioGRID) [PMID 31796584]; PAXIP1 (IntAct/BioGRID) [PMID 35140242]; PCGF1 (IntAct/BioGRID) [PMID 35140242]; PITX1 (IntAct/BioGRID) [PMID 35140242]; PRKN (IntAct) [PMID 32814053]; PRNP (BioGRID) [PMID 36543142]; PROSER1 (IntAct/BioGRID) [PMID 35140242].
TBR1 interacts with PRR12 (IntAct/BioGRID) [PMID 35140242]; PSMA6 (IntAct/BioGRID) [PMID 35140242]; PSMB5 (IntAct/BioGRID) [PMID 35140242]; PYGO2 (IntAct/BioGRID) [PMID 35140242]; QSER1 (IntAct/BioGRID) [PMID 35140242]; RBBP5 (IntAct/BioGRID) [PMID 35140242]; RBM39 (BioGRID) [PMID 28302793]; RECQL4 (BioGRID) [PMID 29229926]; RFXANK (IntAct) [PMID 17353931]; RIGI (BioGRID) [PMID 32513696]; RMND5B (IntAct/BioGRID) [PMID 27173435]; RNF123 (BioGRID) [PMID 29676528]; SATB2 (IntAct/BioGRID) [PMID 35140242]; SKI (IntAct/BioGRID) [PMID 35140242]; SMAD7 (BioGRID) [PMID 30980801]; SMARCA2 (IntAct/BioGRID) [PMID 35140242]; SMARCD1 (IntAct/BioGRID) [PMID 35140242]; SMARCD2 (IntAct/BioGRID) [PMID 35140242]; SNCA (IntAct) [PMID 32814053]; SOX5 (IntAct/BioGRID) [PMID 35140242]; SP7 (IntAct/BioGRID) [PMID 35140242]; SPDL1 (BioGRID) [PMID 30258100]; SSBP3 (IntAct/BioGRID) [PMID 35140242]; TBL1X (IntAct/BioGRID) [PMID 35140242]; TBXT (IntAct/BioGRID) [PMID 35140242].
TBR1 interacts with TCF7L2 (IntAct/BioGRID) [PMID 35140242]; TET2 (IntAct/BioGRID) [PMID 35140242]; TLE1 (IntAct/BioGRID) [PMID 35140242]; TLE3 (IntAct/BioGRID) [PMID 35140242]; TLE4 (IntAct/BioGRID) [PMID 35140242]; TLE5 (IntAct/BioGRID) [PMID 35140242]; TRPS1 (IntAct/BioGRID) [PMID 35140242]; TSPYL2 (BioGRID) [PMID 15066269]; USP11 (BioGRID) [PMID 33567341]; USP15 (BioGRID) [PMID 30980801]; VIRMA (BioGRID) [PMID 29507755]; ZFHX3 (IntAct/BioGRID) [PMID 35140242]; ZFHX4 (IntAct/BioGRID) [PMID 35140242]; ZMIZ1 (IntAct/BioGRID) [PMID 35140242]; ZMYM4 (IntAct/BioGRID) [PMID 35140242]; ZNF217 (IntAct/BioGRID) [PMID 35140242]; ZNF503 (IntAct/BioGRID) [PMID 35140242]; ZNF536 (IntAct/BioGRID) [PMID 35140242]; ZNF608 (IntAct/BioGRID) [PMID 35140242]; ZNF609 (IntAct/BioGRID) [PMID 35140242]; ZNF703 (IntAct/BioGRID) [PMID 35140242].